Gene set: Euthyroid Sick Syndromes
Species: Homo sapiens
Database: Harmonizome dataset DisGeNET Gene-Disease Associations
Link: https://www.disgenet.org/browser/0/1/0/C0015190
Set type: disease
Association: gene-disease associations curated from genetic association studies
Measurement: genetic association by data aggregation from genome-wide association and other genetic association studies

Genes (9):
ATP2A2, BTBD8, SLC16A10, DIDO1, SERPINA7, MTDH, DIO1, DIO2, HMBS
